leptin receptor binding
Bos taurus, Gene Ontology annotations

Binding to a leptin receptor.

Identifier: GO:1990460
Parent terms: is a signaling receptor binding
Aspect: molecular function
Evidence codes: IBA biological aspect of ancestor; IEA electronic annotation

Genes annotated directly (3):
- LEP (leptin): enables, IEA; IBA
- SNX1 (sorting nexin 1): enables, IEA
- SNX2 (sorting nexin 2): enables, IEA
